# Carbidopa hydrate TTD 00002683

Organism: Homo sapiens
Source: Enrichr library DSigDB
Set type: genes related to a drug: targets, kinase assay hits, perturbation signatures and literature links
Resource: http://tanlab.ucdenver.edu/DSigDB/DSigDBv1.0/

Genes (11):
KDM4A CFTR KDM4E TDP1 ALDH1A1 MAPT HPGD DDC HSD17B10 SENP8 EHMT2
